Organism: Rattus norvegicus
Source: Rat Genome Database disease ontology annotations
Evidence codes: ISO sequence orthology

Genes annotated directly (2):
- Sgk1 (serum/glucocorticoid regulated kinase 1): ISO PMID:11994539
- Lhcgr (luteinizing hormone/choriogonadotropin receptor): ISO PMID:11994539

Disease: mucinous cystadenocarcinoma
A cystadenocarcinoma that derives from epithelial cells originating in glandular tissue, with a capsulated structure and mucus-producing cells.
Identifier: DOID:3603
Synonyms: mucinous cystadenocarcinomas; pseudomucinous cystadenocarcinoma
Parent terms: is a cystadenocarcinoma
